Inhibitor of nuclear factor kappa-B kinase (IKK)
Therapeutic Target Database, patented-recorded target

Synonyms: IB kinase; IkappaB kinase; IKK
Function: Serine kinase that plays an essential role in the NF- kappa-B signaling pathway which is activated by multiple stimuli such as inflammatory cytokines, bacterial or viral products, DNA damages or other cellular stresses. Acts as part of the canonical IKK complex in the conventional pathway of NF-kappa-B activation and phosphorylates inhibitors of NF-kappa-B on 2 critical serine residues. These modifications allow polyubiquitination of the inhibitors and subsequent degradation by the proteasome. In turn, free NF-kappa-B is translocated into the nucleus and activates the transcription of hundreds of genes involved in immune response, growth control, or protection against apoptosis. In addition to the NF-kappa-B inhibitors, phosphorylates several other components of the signaling pathway including NEMO/IKBKG, NF-kappa-B subunits RELA and NFKB1, as well as IKK-related kinases TBK1 and IKBKE. IKK-related kinase phosphorylations may prevent the overproduction of inflammatory mediators sincethey exert a negative regulation on canonical IKKs. Also phosphorylates other substrates including NCOA3, BCL10 and IRS1. Within the nucleus, acts as an adapter protein for NFKBIA degradation in UV-induced NF-kappa-B activation.

Drugs by highest clinical status
Patented: Dihydrothieno [2,3-e]indazole derivative 1 (inhibitor); Dihydrothieno [2,3-e]indazole derivative 4 (inhibitor); Dihydrothieno [2,3-e]indazole derivative 3 (inhibitor); Dihydrothieno [2,3-e]indazole derivative 2 (inhibitor)
Investigative: BMS-345541 (inhibitor); 4-hydroxy-2-nonenal (inhibitor); TPCA-1 (inhibitor); S1627 (inhibitor); MLN-120B (inhibitor); Arsenite (inhibitor); MRT67307 (inhibitor); PS-1145 (inhibitor); 5-Bromo-6-methoxy-9H-beta-carboline (inhibitor); PMID23099093C17d (inhibitor)
